Organism: Homo sapiens
Source: Harmonizome dataset HPA Tissue Protein Expression Profiles
Set type: tissue
Association: protein-tissue associations by differential expression of protein across tissues
Measurement: protein expression by immunohistochemistry

High expression (895):
DNAJB9, KCNV2, CRB3, FBXO5, ALS2, CYRIB, ZNF786, MARCHF3, USP6, KCTD13, VPS37A, HS1BP3, HDGFL3, F2R, FBXO6, TRIM69, MELTF, ST6GAL2, SLC35B2, TRMT10A, F13B, MIOX, CFHR5, SERPINA5, NPHS2,
AQP2, SLC12A3, SLC22A13, ATP6V0A4, SLC12A1, CFHR1, MFRP, SAP25, UMOD, PTPRO, PLA2R1, AASS, MCM9, DNAJC12, GNB4, SLC49A3, APOA1, ITGA8, GNRH2, BLK, HEATR5B, RNF183, BAHD1, CLDN16, CFHR2,
VOPP1, SLC43A1, CALB1, WNT9B, UGT2B4, SLC22A2, FGF1, IFIT2, RBP5, HIP1, KNG1, SASS6, AREL1, PRX, GPR50, PPP1R16B, TTR, HOXC10, RENBP, RBM48, TMEM200B, ALDH8A1, AMBP, TRMT44, ACY1,
HPD, ATP6V1G3, DMGDH, CRYBB2, HS6ST1, SERPIND1, FAM167A-AS1, ZBTB22, PMCH, GAS2, FAM3A, PIRT, SLC22A8, CEMIP, MAT2B, MAP4K3, ZNF862, BMI1, ENPEP, GALNT10, CD34, RBMS3, CDCP2, DCAF4, CBLB,
ZNF366, TMEM174, IGFL1, TMEM59, RILPL2, F8, CCKBR, ACMSD, TMEM161B, RECK, WT1, SIGLEC10, MON1A, RBPMS, PAQR7, TMPRSS11E, SPATA24, NCR2, GRIK3, FOXN3, GLRA2, ATP6V0D2, MED22, SLC13A3, TRMT11,
CRB2, TIPARP, PLA1A, IL18BP, RSU1, TRIB2, E2F2, OBSL1, TIPE3, TH, GPCPD1, IL1A, BTD, LONP2, ANO8, PGK1, ITGAV, NEU3, SHH, PPP1R1A, NMNAT1, RBP4, HYAL2, ZNF16, TNS3,
GLI4, WNT10A, MIPOL1, BRMS1L, STEAP1, NELL2, TMPRSS11B, AQP1, ITIH1, NPEPL1, GGACT, KCNJ12, SULT1C3, ROS1, NOVA1, SDF4, SNAPIN, CFAP61, NHLH2, EML1, THY1, PDLIM2, CDC20B, RBL1, CC2D1B,
MLC1, LZTS3, AIF1L, FAM209A, LPP, F12, ACSBG2, PARD6G, IGSF10, EGR4, BCL2L10, MRGPRF, SLC1A7, MINDY4, IPO9, CLIC4, SHOC2, ZNF446, CXorf66, RAB3IL1, MEN1, HAVCR2, GNS, ATP6V1G1, TSGA13,
IGFBP7, HOOK3, MIR1915HG, SEC14L5, HNRNPR, PEAR1, CRTAM, ATL2, SBK2, RWDD3, VRTN, HS3ST5, MCTS1, PLAC1, PREX2, CD151, ZNF804A, ADGB, MPZL1, ILK, ZNF557, ST18, PPM1F, FIGNL1, DRC5,
NRIP2, USP14, SIRAL2, ZFP41, AMACR, SPRING1, TRIM61, EHD2, PIGC, DSC1, KIRREL1, GSN, FAM53A, CACNB1, CPLX4, EHD3, MTRFR, NTAQ1, MS4A10, SERPINE1, OSBPL3, LRP2, SLC34A3, SHLD1, DOK6,
EPB41L5, ALPK1, SLC5A2, FLNA, SFR1, SYNE3, IFIT1, TLN2, LRRC66, PAQR6, STON1-GTF2A1L, STON1, OAZ1, SERPINA4, ONECUT1, MINDY2, LOXL4, SZT2, PALM2AKAP2, LTBP4, ARL5A, ARL5B, TNFRSF10A, PPDPF, FGD2,
ATF5, SLC16A14, EHD1, LRRK2, APOL1, BRD9, DPEP2, STRN3, EXD3, CBFB, CHIC2, CHIC1, L1CAM, BET1, SLC35E2A, TUT4, GHSR, SLC22A5, JAK2, PCGF6, CRIM1, CD300LD-AS1, NDP, DYSF, DAO,
FERD3L, MARS2, DPYS, PRR29, ENOPH1, VPS9D1, COX14, CHD2, LMF1, OR10G3, SLC14A1, DCDC2, CYP2S1, LIMCH1, TMPRSS9, FAM229B, YY1AP1, GON4L, MAML2, ZNF35, TWSG1, DDC, RFX1, ITGB5, CORO2B,
SNX6, MAP2K6, PNPLA1, FAM111B, ARMH4, FRMD4A, SP3, EMCN, LDLRAD3, EHD4, POLI, OLAH, ETNPPL, TRMT1L, ODAD1, TRIM71, TBCEL, ACER2, C6orf118, C9orf72, WSB2, NPHS1, BEND5, PDRG1, CCDC70,
C20orf96, RECQL5, ZAR1L, HERC5, SERPINA6, IL17RE, ANKRD9, ZIC3, PHEX, ZBTB25, GGT7, STYXL1, NR1H4, WDSUB1, TAS2R1, DACT3, DPP10, NTN1, RABAC1, MDGA1, BRAT1, CGNL1, PCDHB5, APBB3, GPRC5B,
CTC1, TMEM51-AS2, BRINP1, MICALL1, CTH, IFT88, TSR1, NUDT12, UBA7, CIMAP3, ATRAID, HPX, SNX21, ABLIM2, MXRA8, ZNF367, SH3TC2, RBFA, CAND1, FNDC11, FBXL7, ST7-OT4, CAPN2, WNT4, FRMPD1,
SEPTIN9, RRM2, TMEM126A, EPHX4, SLC35B1, PTS, RSPO3, PRR15L, MS4A13, OR4N4, FKBP6, TSLIG1, SYT14, ZFP36L1, EME2, CYB5R4, COX8C, GPRC5A, TSPYL4, NES, KLHL42, TBX18, PIKFYVE, ARF6, ATP6V1D,
TMEM214, C15orf32, TRAPPC2, OR11H4, CES3, IFT74, WDR46, GRIP1, NFAM1, PARD3B, HPS6, DEPDC1, CCBE1, SCARA3, GRAMD1C, TNS2, MYLK, ATP2C2, CACNA1B, HDHD2, PDE6A, SLC71A2, INTS2, ARPC1A, VASN,
RYK, GNB1, GNB3, GNB2, GC, PNPLA3, B4GALNT4, PRDM9, GLG1, PLEKHG7, RPTOR, TMEM72, KIAA1958, RACGAP1, CCNY, REXO1, TRAM2, IFIT3, DBX1, WDTC1, KDM4D, EMP2, ST3GAL6, TMEM184B, CDKL3,
ADGRF3, HGF, POFUT3, PLAGL2, PSMD7, GATAD2B, THAP9, ZFP90, PRSS53, GPR152, TICAM1, GORAB, ZNF579, DHX15, RB1CC1, FICD, ZBTB45, FBXO42, CR1L, ST8SIA2, USP4, FREM2, DRC4, DAAM1, GUCY1A1,
FNDC4, ZFYVE21, NSFL1C, AFAP1L2, SRPX, FABP3, KRT31, MMGT1, LCAT, TMEM89, SHCBP1, PIK3R3, SPDYE4, SLC9A2, MMP14, BKGD, C1QB, NEK3, THEMIS2, PLCD1, OR6K3, FEM1A, PKLR, PPT2, CACNA1C,
ZNF816-ZNF321P, CLEC2B, SYDE1, CLEC11A, BBOX1, PCYOX1, RPL36A, PTPRT, SLF1, TAAR5, PHF21B, UBA1, C11orf65, TIRAP, CABP4, ATP11A, KBTBD6, C4orf46, KCTD16, PSMG2, PSMB5, C2orf76, NEU2, SMIM3, TAS2R42,
TESK2, TARS1, B3GLCT, MAPK12, CNKSR2, KCNA5, GIGYF1, MIB2, ASL, FCAR, NPAS4, TTC3, MTERF4, C19orf25, CCDC102B, MAGEA1, TACR3, ZNF83, TPM4, SNF8, BCAM, GFRAL, PRKRIP1, PROKR2, SPP1,
GDF6, NAPSA, ZNF649, NUDT6, CBX6, ISG20L2, GLYATL1, THEMIS, ASB4, KCNK2, SLK, DDX60L, GPR132, TTC36, CCDC93, POU2AF1, AANAT, AJAP1, PES1, TMEM273, ZDHHC8, KCNE3, GLT8D2, PLEKHD1, AADAT,
ITPKA, PRKN, LRRC18, CDK16, TMEM221, CDH6, TIMP4, QTMAN, ISM1, NOXA1, SIRT4, ANKMY2, WHAMM, CNBD1, AKR1C4, ZBTB17, SLFN5, WNT16, RANBP1, NRDE2, FJX1, ZNF709, TMEM220, SLC35G2, MYO1B,
EDDM3A, AGTR2, SLC35H1, NMB, FAM219B, AGMAT, WNT2B, CD2AP, KIAA0408, URB2, NSA2, KLRC3, EID1, LRRC24, NECAP1, BORCS8-MEF2B, STOM, MTMR6, SLC36A2, TBX3, NUP88, PCNX2, FANK1, CLCF1, UBLCP1,
GRIN2C, CDHR2, SLC4A4, KIAA2013, CDRT15P3, LINC03124, MRPS5, PDGFC, ZBTB1, NIPSNAP1, S100PBP, ZDHHC4, KANK3, HAS1, GPR82, ANKRD53, HDAC6, SLC46A2, SP9, TOMM5, SPOPL, CCDC27, EHF, HTR5A-AS1, MLEC,
PM20D2, ALDH2, HS3ST2, H1-7, SPATC1L, CARHSP1, ATP2B4, PXDNL, DNAAF5, SLC4A5, ACOX3, SPOCK2, SQOR, ZNF821, PPFIA1, TMX4, DHRS4, ACTR3, PLS3, GBP4, NLRC4, LGMN, CLEC14A, ZDHHC14, MYNN,
CIITA, TGM2, CCNYL1, PRKCA, BST2, KIF2C, ZNF324, PI4KA, SNX2, ZNF14, KPLCE, SUGP2, MGAT2, ZFHX2, HNRNPUL2, DLGAP3, UPK3B, NEO1, TFE3, LOC101928239, PCDHGB3, AFF3, STC2, SIMC1, LRRD1,
STRADB, L3HYPDH, C19orf33, PTH2R, MCFD2, LUZP2, NDUFAF6, WSB1, RALY, POU6F1, MGAM, PRKAA2, ZNF391, OR6B2, OR6B3, RASL11B, SREBF1, EMILIN3, HAPLN4, APPL1, OBSCN, SLC25A41, MOXD1, WNK3, NYNRIN,
RNF222, USP21, PRDM10, LY6K, PPP1R16A, MDM4, HTR1A, CLIC1, TRIM17, PBDC1, OR52E2, CRYBG3, TTI1, RFXANK, MME, TASP1, SORT1, SERPINA1, CYB5R2, PRSS48, LOC728763, N4BP2L1, KLF15, SCLY, AGO4,
SMURF1, TMEM138, GGA2, RAPGEF6, SLC7A7, PSMA7, FRMD3, LOC101927562, HNMT, C1orf185, FADS3, C3orf36, ZBTB20, ACSM2A, ACSM2B, ANO10, INPP4B, CWF19L2, INTU, CAPN15, S100A1, IP6K3, MFSD2A, WDR72, IL1R1,
METTL15, C9orf163, NCAPG, DRC12, GYG1, SAT2, CLPS, TDRD1, ZNF519, RDX, UTRN, BCL9L, NID1, PLEKHG6, GIN1, RTN4RL1, LOXHD1, PLP2, FCHSD2, CFAP92, FFAR4, ITGA3, HEATR1, BEND7, SERPINH1,
CDH5, ZFAND5, EPHX3, TMEM177, NOS1AP, ATP6V1B1, CAPNS1, GPR149, GPR22, HES6, MAP9, STX5, IFT43, NQO1, CABP7, PMF1, EFHD1, ZDHHC6, ACSM1, BTN3A1, ELK3, KRT74, ARL4D, PDE12, IL17D,
ABTB1, ATP6AP1, GPT, ST7, LENG8, SLC6A13, ATG3, TMPRSS2, C1QTNF4, FSD1, CHD9, SLC35E1, TBC1D7, ATP6AP1L, ITPRIP, WDR47, NAA38, DMTN, TMEM63B, EPS8L3, AMTN, AOC1, COL28A1, DPPA4, ADRA1D,
ZNF830, COLCA1, CHAD, DST, BTAF1, KCTD20, ENPP4, SLC16A2, TMEM171, RBM12, TAFA3, ADGRF1, PARP11, NIPSNAP3B, CMTR2, PLPPR3, UBQLNL, GPC2, RGS9BP, MMACHC

Low expression (554):
PCBP1, ACIN1, TTLL13, PLEKHM2, PFDN1, KANSL2, TTC31, AVEN, RPS20, RPS3A, ERBB4, TMEM50B, DNAJC5, SLC36A4, RPS6KA5, RPL35, SNW1, GOLGA7B, GOLGA7, SPON2, RAB12, PHF1, RPL3, NUCB2, NPDC1,
SLC6A20, KHDC4, CTXN1, SSR4, GATA2, GLYCTK, PTPN14, CTSB, SUPT6H, GNL3, DRAP1, KCNE5, ABCA10, EIF4G1, TMX3, NGEF, ELOF1, SYTL1, IP6K2, TRMT112, C1GALT1C1, TSHZ3, GRK3, P4HA3, MPG,
UBQLN1, NRCAM, DHX37, NEK4, RPS19BP1, SNRPD3, PYCARD, BDNF, EPHB2, RNF14, TNFRSF10C, NSMAF, DRAXIN, FSD2, RPS21, ALK, CCDC25, MIR3654, EPHA6, ZNF275, ZNF804B, STX2, IMMP2L, STEEP1, SSBP1,
NFKBIA, RGS5, SYMPK, SERINC1, MRPS22, ROCK2, NF1, PLCB2, ZC3H15, KLC2, PLET1, COPS3, BAZ1A, TIMP3, KCNS3, EIF4H, BCAP29, CHST10, LRFN2, EFCAB14, SF3A1, GOSR1, ATP5ME, GLRX5, ARPC2,
LTB4R2, RPL24, PRMT3, APBA2, DNAJC2, TNFSF13, TNFSF12, TNFSF12-TNFSF13, TMPRSS4, BSCL2, CYB561, NDUFAF3, MAPK8IP1, PDE11A, NPHP3, EXOC7, DNAJC4, SMPDL3A, MIS18BP1, CHODL, PSMD6, CMYA5, ZNF626, SIGMAR1, OSBP2,
PLAAT5, ABCE1, GTF2IRD1, BBC3, SULT2B1, ZKSCAN1, KLHL5, PLIN3, HIPK2, DUS3L, BUB1B, CFAP70, ITGB4, ADAM29, BACH2, DDX3X, GARIN2, ERCC2, MTMR12, METTL25B, CD300A, GBA1, KARS1, KAAG1, USP5,
CEP85L, ZFP36, ZNF71, EIF2B5, LYRM4, CENPL, SLC25A11, FAU, DDX21, XYLT1, DCLK3, PI4KB, UBR7, TNXB, INTS6, UBR3, VXN, BUB3, P2RX1, PCDHGA1, MEAK7, WDR48, OSBP, RPL13A, TMEM230,
LOC101928168, SAP18, AHDC1, LOC102724204, SH3BP1, PSMA5, GASK1B, FAM227A, RPS28, ZDBF2, SSH2, RAD1, PPM1L, KCTD7, PLCH1, LRIG2, HTATSF1, TTBK2, RPL4, XPA, TMEM107, CAPZA2, DACT1, CCT2, SCD,
MAS1L, SKP2, LRRC73, DHFR2, ALOX5, CABP5, CD276, ATP7A, USP6NL, CCDC117, CFAP300, ADA, DLX5, SLC41A3, TTLL6, SLC30A5, RPN1, LXN, HIKESHI, KIN, DNAI7, C8orf44, PPP1CC, SPAG5, FOXP4,
ZNF219, RING1, EP400, GATA6, STEAP2, CERS3, GK5, PPP3CC, RPL9, NPRL3, SRSF7, CHRM2, CCDC148, JTB, SRSF11, KLC3, LONP1, SLBP, ZNF268, CIAO3, CWF19L1, GTF2A1, MET, ZSWIM1, NCK2,
CCDC89, GATA4, CT83, FKBP3, FAM180A, ADAM17, PSMD10, EIF3M, CALR, KCNA6, PPIP5K2, AKAP13, TANC2, PEX13, RPLP0, RPS7, SECISBP2L, ORC1, ZMYM5, KIAA0586, RPL10L, SIGLEC9, KDELR1, HSPD1, EIF3K,
TOR1B, TMPRSS3, RPL11, RTL9, NSF, TMX1, RHPN2, COL25A1, TXN2, PTCH2, GPALPP1, STK33, MTX1, SSX7, SSX5, SSX3, SSX1, LRRC74B, RPL27, CCDC110, MED4, MED15, DENND1B, LLGL1, SGK1,
CDKAL1, ZNF343, PPM1H, ICOSLG, RNF38, TBC1D8B, SLC16A3, RAB14, FEN1, ALG8, PEX19, CGREF1, CD86, KHDC3L, SMYD4, CCDC6, LOXL2, APBA1, POR, TRAK1, TM9SF2, TMED2, CHAMP1, IQCH, MYT1,
EIF1AX, EIF1AY, ZNF341, EDA, ADGRG7, ENTHD1, RPS25, MAPRE3, RCC1, DPM3, PI4K2B, LDB2, NFATC2, TRAPPC14, WASF3, FAM81A, KIF2A, SETD7, ABCG5, DRC7, TMPPE, STYXL2, DISC1, OR2K2, EIF3L,
NUP107, MYBBP1A, PHLDA3, WDR45, HMOX2, COMMD1, OR5L1, OR5L2, EFNA2, PARG, LMBR1, ADAMTS10, ASIC4, VRK1, MRPL2, PRDX2, ALAS1, MOSPD2, GMPPB, RPL19, DCAF7, RAB4A, RARS1, TUBB4B, RPL34,
PABPC3, RAB3D, CNTLN, MAPK15, SLMAP, L1TD1, TOP1, DAPP1, GEMIN2, TRIM25, BCR, KCTD3, KIAA1549L, CYTIP, UMPS, APCDD1, ABHD13, PIK3CB, PRORP, MLF1, ALG9, NME9, FAM187B, LMAN1, KCND3,
GTF3A, PPIH, VPS53, METAP1, NXPE3, COL5A1, WASF1, MAPKAPK5, PCDHB15, TRMT5, PDGFA, CHADL, SUB1, CRELD2, TREM1, WEE1, H1-4, SLC5A5, SLC30A9, RORA, CEBPB, BCL10, GCSAM, FAAH, MBD4,
KLK14, HHIP, TBC1D2, RFC1, OAS1, OPALIN, SERPINB5, SEC24D, METTL22, BACE2, RAP1GDS1, NDUFS5, ANAPC16, TPX2, RPL39L, VASH1, VAPA, SRR, ACSS2, DNAJA1, HSPA14, WDFY3, STARD7, SSR3, PSMD2,
ACOT6, TUBA4A, ADAMDEC1, FAR2, CLCC1, UPF3B, SANBR, CTTNBP2NL, LRRC20, NDUFS6, RPL28, RARS2, ETV3, BMP4, RHBDD3, SLC38A12, RNF175, ADGRG3, MAP3K1, ACSF3, SIK2, CASP4, NXPE2, CENPU, HADHA,
PFDN4, BCL2L15, MRPS35, POLR3K, CNOT8, EIF4B, EPHB3, GNAI1, RBM23, HSPE1, ZNF501, ELP5, COX4I1, NDUFA12, PAG1, GOLGA1, CECR2, USP51, ZNF550, SLC75A1, EIF3E, MAGEE1, KDSR, SMAGP, SAXO1,
TNFSF18, UCHL5, CCNC, LOC100506302, CLDN15, IL36R, NBEAL2, PANK2, ASB3, GPR75-ASB3, PTGES3, AGBL2, PCDH18, UCHL3, CCT7, DDX17, UGGT2, VBP1, LILRA4, EPCIP, RPL23, GNA13, UBE2M, LURAP1, RIC8A,
CCKAR, HILPDA, RHOBTB3, C8orf44-SGK3, SGK3, FAM114A2, COG3, SNHG28, NINL, PTPN13, RSL1D1, PARS2, REL, CISD2, URM1, GSTK1, ZMYM4, KLF9, PRDX4, AGO2, SNRPD2, GPANK1, RGS6, STAB1, PPP1R37,
SV2B, SUFU, LINS1, C2CD2L

Set: kidney
1: One of a pair of vertebrate organs situated in the body cavity near the spinal column that excrete waste products of metabolism, in humans are bean-shaped organs about 4 1/2 inches (11 1/2 centimeters) long lying behind the peritoneum in a mass of fatty tissue, and consist chiefly of nephrons by which urine is secreted, collected, and discharged into a main cavity whence it is conveyed by the ureter to the bladder. 2: Any of various excretory organs of invertebrate animals. (BRENDA Tissue and Enzyme Source Ontology, BTO_0000671)
